Organism: Aspergillus nidulans FGSC A4
Source: Gene Ontology annotations
Aspect: molecular function
Evidence codes: IBA biological aspect of ancestor; IDA direct assay; IEA electronic annotation

Genes annotated directly (3):
- aglC: enables, IDA PMID:16844780; IBA; IEA
- aglD: enables, IDA PMID:16844780; IEA
- aglG: enables, IBA; IEA

Genes annotated directly: enables, IEA (7):
- agl8
- aglB
- ANIA_00022 (protein aglA)
- ANIA_02953 (endo alpha-1,4 polygalactosaminidase)
- ANIA_03874 (protein aglF)
- ANIA_08154 (endo alpha-1,4 polygalactosaminidase)
- ANIA_08392 (protein aglE)

GO term: alpha-galactosidase activity
Catalysis of the hydrolysis of terminal, non-reducing alpha-D-galactose residues in alpha-D-galactosides, including galactose oligosaccharides, galactomannans and galactolipids.
Identifier: GO:0004557
Synonyms: melibiase activity
Parent terms: is a galactosidase activity
